Organism: Homo sapiens
Source: miEAA, miRWalk GO mature

microRNAs (113):
- hsa-miR-185-5p
- hsa-miR-29b-3p
- hsa-miR-18a-3p
- hsa-miR-195-5p
- hsa-miR-483-3p
- hsa-miR-29a-3p
- hsa-miR-25-3p
- hsa-miR-34b-3p
- hsa-miR-365a-3p
- hsa-miR-125a-5p
- hsa-miR-1301-3p
- hsa-miR-136-5p
- hsa-miR-335-5p
- hsa-miR-421
- hsa-miR-140-3p
- hsa-miR-449a
- hsa-miR-7-5p
- hsa-miR-504-5p
- hsa-miR-302d-3p
- hsa-miR-146a-5p
- hsa-miR-877-5p
- hsa-miR-122-5p
- hsa-miR-630
- hsa-miR-153-3p
- hsa-miR-331-3p
- hsa-miR-24-2-5p
- hsa-miR-744-5p
- hsa-miR-181c-5p
- hsa-miR-15b-5p
- hsa-miR-10a-5p
- hsa-miR-320a-3p
- hsa-miR-30d-5p
- hsa-miR-215-5p
- hsa-miR-494-3p
- hsa-miR-19b-1-5p
- hsa-let-7a-5p
- hsa-miR-340-5p
- hsa-miR-18a-5p
- hsa-miR-26a-5p
- hsa-miR-143-3p
- hsa-miR-192-5p
- hsa-miR-302a-3p
- hsa-miR-182-5p
- hsa-miR-145-5p
- hsa-miR-33a-5p
- hsa-let-7f-2-3p
- hsa-miR-196b-5p
- hsa-miR-130b-3p
- hsa-miR-155-5p
- hsa-miR-532-3p
- hsa-miR-34c-5p
- hsa-miR-296-5p
- hsa-miR-423-5p
- hsa-miR-186-5p
- hsa-miR-378a-3p
- hsa-miR-378a-5p
- hsa-miR-200c-3p
- hsa-miR-330-5p
- hsa-miR-135a-5p
- hsa-miR-148b-3p
- hsa-miR-615-3p
- hsa-miR-375-3p
- hsa-miR-23b-3p
- hsa-miR-34b-5p
- hsa-miR-148a-3p
- hsa-miR-183-5p
- hsa-miR-34a-5p
- hsa-miR-27a-3p
- hsa-miR-26b-5p
- hsa-miR-17-5p
- hsa-miR-106a-5p
- hsa-miR-21-5p
- hsa-miR-221-3p
- hsa-miR-96-5p
- hsa-miR-20a-5p
- hsa-miR-200a-3p
- hsa-miR-214-3p
- hsa-let-7g-5p
- hsa-miR-149-3p
- hsa-miR-16-5p
- hsa-miR-449c-5p
- hsa-miR-24-3p
- hsa-miR-10b-5p
- hsa-miR-451a
- hsa-miR-32-5p
- hsa-let-7f-5p
- hsa-miR-92a-3p
- hsa-miR-98-5p
- hsa-miR-940
- hsa-miR-193b-3p
- hsa-miR-302b-3p
- hsa-miR-30a-5p
- hsa-miR-877-3p
- hsa-miR-200b-3p
- hsa-miR-302c-3p
- hsa-let-7c-5p
- hsa-miR-181b-5p
- hsa-miR-149-5p
- hsa-miR-19a-3p
- hsa-miR-15a-5p
- hsa-let-7b-5p
- hsa-miR-29c-3p
- hsa-miR-181a-5p
- hsa-miR-1-3p
- hsa-miR-181d-5p
- hsa-miR-320b
- hsa-miR-103a-3p
- hsa-miR-204-5p
- hsa-miR-222-3p
- hsa-let-7c
- hsa-miR-429
- hsa-miR-125b-5p
- hsa-miR-19b-3p

microRNA set: GO0008633 activation of pro apoptotic gene products
